Cell type: Granulocyte, Bone marrow, Melanoma
Species: Mus musculus
Database: CellMarker 2.0
Cell Ontology: CL:0000094
Papers: MicroRNA-155 coordinates the immunological landscape within murine melanoma and correlates with immunity in human cancers. JCI insight 2019 (PMID 30721153)
Tissue: Bone marrow
Condition: Melanoma

Marker genes (1):
- Itgam (integrin alpha M): experiment (PMID 30721153)
